Organism: Candida dubliniensis CD36
Source: Gene Ontology annotations
Aspect: biological process
Evidence codes: IEA electronic annotation

Genes annotated directly (2):
- URA1 (dihydroorotate dehydrogenase): acts upstream of or within, IEA
- URA3 (orotidine-5'-phosphate decarboxylase): acts upstream of or within, IEA

GO term: 'de novo' UMP biosynthetic process
The chemical reactions and pathways resulting in the formation of UMP, uridine monophosphate, starting with the synthesis of (S)-dihydroorotate from bicarbonate; UMP biosynthesis may either occur via reduction by quinone, NAD+ or oxygen.
Identifier: GO:0044205
Synonyms: 'de novo' UMP biosynthesis
Parent terms: is a UMP biosynthetic process
